# BCAP29

Organism: Homo sapiens
Source: miEAA, miRTarBase mature

microRNAs (3):
hsa-miR-1-3p, hsa-miR-124-3p, hsa-miR-23a-3p
